microRNA set: ATP hydrolysis activity (GO:0016887)
Species: Rattus norvegicus
Database: miEAA, GO Annotations indirect mature

microRNAs (4):
- rno-miR-1-3p
- rno-miR-17-5p
- rno-miR-378a-3p
- rno-miR-378a-5p
